Organism: Gallus gallus
Source: miRDB v6.0
Method: targets predicted by MirTarget, scored from 50 to 100; a score above 80 is most likely real

Predicted targets, score 80 to 90 (46):
CEP128 KCNQ5 PGGT1B FGFR3 CHD7 HEY2 MB21D2 KIF3A C10orf71 KIAA1549L GPR26 ROCK1 NHLRC3 HECA STX19 CCDC186 C3orf38 IRS4 CCDC28A SEC14L1 AGFG1 ERG DCUN1D1 XIRP2 RTKN2
CDKN1B CYSLTR2 NFASC DMD ARRDC4 CCK NBEA KSR2 NR5A2 TTC14 LPP ATP5F1AW ESM1 WDR7 CELF4 ZNF365 USP47 HOOK3 TSHZ1 GPHN TNRC6C

Predicted targets, score 90 to 100 (21):
- AMPD3 (adenosine monophosphate deaminase 3)
- NLGN1 (neuroligin 1)
- MEGF10 (multiple EGF like domains 10)
- CWH43 (cell wall biogenesis 43 C-terminal homolog)
- SMAD5 (SMAD family member 5)
- TCF12 (transcription factor 12)
- CAMK1D (calcium/calmodulin dependent protein kinase ID)
- BCL11A (BCL11 transcription factor A)
- PPP4R1 (protein phosphatase 4 regulatory subunit 1)
- AFF4 (AF4/FMR2 family member 4)
- TCF3 (transcription factor 3)
- OSBPL6 (oxysterol binding protein like 6)
- TBC1D8B (TBC1 domain family member 8B)
- TROVE2 (TROVE domain family member 2)
- STC1 (stanniocalcin 1)
- PHLPP1 (PH domain and leucine rich repeat protein phosphatase 1)
- DENND5B (DENN domain containing 5B)
- MTMR2 (myotubularin related protein 2)
- CNTD1 (cyclin N-terminal domain containing 1)
- PLEKHA5 (pleckstrin homology domain containing A5)
- EPC2 (enhancer of polycomb homolog 2)

Transcript models since retired from RefSeq, score 80 or more (71):
XM_004936040, XM_004937722, XM_004937723, XM_004937725, XM_004937731, XM_004939730, XM_004939737, XM_015277523, XM_015277530, XM_015280494, XM_015282508, XM_015284687, XM_015284688, XM_015284689, XM_015284690, XM_015285474, XM_015285506, XM_015285552, XM_015286180, XM_015287068, XM_015287073, XM_015287541, XM_015288794, XM_015288799, XM_015288805,
XM_015288813, XM_015290295, XM_015291435, XM_015291436, XM_015291438, XM_015291439, XM_015291440, XM_015291652, XM_015291653, XM_015291654, XM_015291656, XM_015291658, XM_015291659, XM_015291870, XM_015291876, XM_015291883, XM_015291886, XM_015291892, XM_015291896, XM_015291903, XM_015291912, XM_015291924, XM_015291932, XM_015291936, XM_015291953,
XM_015291960, XM_015291980, XM_015291988, XM_015293052, XM_015293053, XM_015293054, XM_015293968, XM_015294029, XM_015294063, XM_015294488, XM_015294492, XM_015294493, XM_015295658, XM_015296516, XM_015296683, XM_015296684, XM_015296685, XM_015297558, XM_015299628, XM_421655, XM_425704

microRNA: gga-miR-190b-5p
